Relations of Homo sapiens OR5B17 in curated interaction databases, through Pathway Commons

OR5B17 interacts with MKRN1 (BioGRID) [PMID 26265008].